WAY-299857
Homo sapiens, Probes & Drugs

Targets (5):
- PF3D7_1443900: biochemical pActivity 5.57
- HSP90AA1 (heat shock protein 90 alpha family class A member 1): biochemical pActivity 5.42
- CAWG_05553: cellular pActivity 5.46
- MITF (melanocyte inducing transcription factor): cellular pActivity 5.43
- CYP51A1 (cytochrome P450 family 51 subfamily A member 1): biochemical pActivity 4.3
